# Decreased Mature B Cell Number (MP:0008211)

Organism: Mus musculus
Source: Enrichr library KOMP2 Mouse Phenotypes 2022
Set type: genes associated with a phenotype
Resource: https://www.mousephenotype.org/

Genes (12):
Arhgap17, Bach2, Btk, Cxcr2, Dph6, Duoxa2, Elk4, Hbs1l, Mysm1, Pknox1, Pla2g10, Plcg2
